Disease: spermatogenic failure 103
Species: Rattus norvegicus
Database: Alliance of Genome Resources disease annotations
Description: A spermatogenic failure that is characterized by male infertility due to nonobstructive azoospermia resulting from meiotic arrest and that has material basis in homozygous or compound heterozygous mutation in the MEI1 gene on chromosome 22q13.
Identifier: DOID:0081470
Parent terms: is a autosomal dominant disease; is a spermatogenic failure
Evidence codes: IEA electronic annotation

Associated genes (1):
- Mei1 (meiotic double-stranded break formation protein 1): implicated via orthology, IEA based on MEI1 (Hsa)
